Gene set: TG(22:5(4Z,7Z,10Z,13Z,16Z)/20:2n6/o-18:0)
Species: Homo sapiens
Database: Harmonizome dataset HMDB Metabolites of Enzymes
Link: http://www.hmdb.ca/metabolites/HMDB55052
Set type: metabolite
Association: protein-metabolite associations by manual literature curation
Measurement: association by literature curation

Genes (34):
- APOA1 (apolipoprotein A1)
- APOA4 (apolipoprotein A4)
- APOA5 (apolipoprotein A5)
- APOB (apolipoprotein B)
- APOC3 (apolipoprotein C3)
- APOE (apolipoprotein E)
- CD36 (CD36 molecule (CD36 blood group))
- CEL (carboxyl ester lipase)
- CES1 (carboxylesterase 1)
- CETP (cholesteryl ester transfer protein)
- CPT1A (carnitine palmitoyltransferase 1A)
- CPT1B (carnitine palmitoyltransferase 1B)
- CPT2 (carnitine palmitoyltransferase 2)
- DGAT1 (diacylglycerol O-acyltransferase 1)
- DGAT2 (diacylglycerol O-acyltransferase 2)
- LIPA (lipase A, lysosomal acid type)
- LIPC (lipase C, hepatic type)
- LIPE (lipase E, hormone sensitive type)
- LIPF (lipase F, gastric type)
- LIPG (lipase G, endothelial type)
- LPL (lipoprotein lipase)
- MGLL (monoglyceride lipase)
- MOGAT1 (monoacylglycerol O-acyltransferase 1)
- MOGAT2 (monoacylglycerol O-acyltransferase 2)
- MOGAT3 (monoacylglycerol O-acyltransferase 3)
- MTTP (microsomal triglyceride transfer protein)
- P4HB (prolyl 4-hydroxylase subunit beta)
- PLB1 (phospholipase B1)
- PNLIP (pancreatic lipase)
- PNLIPRP1 (pancreatic lipase related protein 1)
- PNLIPRP2 (pancreatic lipase related protein 2 (gene/pseudogene))
- PNPLA3 (patatin like domain 3, 1-acylglycerol-3-phosphate O-acyltransferase)
- PNPLA4 (patatin like domain 4, phospholipase and triacylglycerol lipase)
- SLC27A1 (solute carrier family 27 member 1)
